renal hypomagnesemia 5 with ocular involvement
Mus musculus, Alliance of Genome Resources disease annotations

A hypomagnesemia characterized by autosomal recessive inheritance of renal magnesium wasting with hypercalcinosis, progressive renal failure and severe ocular involvement that has material basis in homozygous mutation in the CLDN19 gene on chromosome 1p34.2.

Identifier: DOID:0060881
Synonyms: bilateral macular coloboma with hypercalciuria; CLDN19-RELATED CONDITION; familial hypomagnesemia with hypercalciuria, nephrocalcinosis and severe ocular involvement; FHHNC with severe ocular involvement; HOMG5; hypercalciuria-bilateral macular coloboma syndrome
Parent terms: is a primary hypomagnesemia; is a oculocerebrorenal syndrome; is a calcium metabolism disease; is a renal tubular transport disease; is a Hereditary Eye Diseases
Evidence codes: IEA electronic annotation

Associated genes (1):
- Cldn19 (claudin 19): implicated via orthology, IEA based on CLDN19 (Hsa)
